# lymphopenia

Organism: Mus musculus
Source: Alliance of Genome Resources disease annotations
Evidence codes: IEA electronic annotation

A leukopenia that is the condition of having an abnormally low level of lymphocytes in the blood.

Associated genes (14):
- Ccl28 (C-C motif chemokine ligand 28): marker via orthology, IEA based on Ccl28 (Rno)
- Cd28 (CD28 antigen): implicated via orthology, IEA based on Cd28 (Rno)
- Crp (C-reactive protein, pentraxin-related): implicated via orthology, IEA based on CRP (Hsa)
- Csf1r (colony stimulating factor 1 receptor): implicated via orthology, IEA based on Csf1r (Rno)
- Ednrb (endothelin receptor type B): implicated via orthology, IEA based on Ednrb (Rno)
- Fcgr2b (Fc receptor, IgG, low affinity IIb): implicated via orthology, IEA based on FCGR2A (Hsa)
- Fcgr3 (Fc receptor, IgG, low affinity III): implicated via orthology, IEA based on FCGR2A (Hsa)
- Fcgr4 (Fc receptor, IgG, low affinity IV): implicated via orthology, IEA based on FCGR3A (Hsa)
- Gimap3 (GTPase, IMAP family member 3): implicated via orthology, IEA based on Gimap5 (Rno)
- Gimap5 (GTPase, IMAP family member 5): implicated via orthology, IEA based on Gimap5 (Rno)
- Il2ra (interleukin 2 receptor, alpha chain): implicated via orthology, IEA based on IL2RA (Hsa)
- Themis (thymocyte selection associated): implicated via orthology, IEA based on Themis (Rno)
- Tnf (tumor necrosis factor): marker via orthology, IEA based on TNF (Hsa)
- Vav1 (vav guanine nucleotide exchange factor 1): marker via orthology, IEA based on Vav1 (Rno)

Further genes annotated to more specific terms (5):
- Magt1 (magnesium transporter 1)
- Wipf1 (WAS/WASL interacting protein family, member 1)
- Foxp3 (forkhead box P3)
- Washc4 (WASH complex subunit 4)
- Was (Wiskott-Aldrich syndrome)

Identifier: DOID:614
Synonyms: DECREASED TOTAL LYMPHOCYTE COUNT; lymphocytopenia; lymphocytopenias; lymphopenias
Parent terms: is a primary immunodeficiency disease; is a leukopenia
Child terms with annotated genes: X-linked immunodeficiency with magnesium defect, Epstein-Barr virus infection, and neoplasia (1); Wiskott-Aldrich syndrome (4)
